Gene set: PMC2875073__F5
Species: Homo sapiens
Database: Harmonizome dataset PFOCR Pathway Figure Associations 2024
Description: Albumin alters TGFB pathway gene expression (Pathway Figure Optical Character Recognition, )
Study: PMC2875073
Link: https://pfocr.wikipathways.org/figures/PMC2875073__F5.html
Set type: pathway
Association: protein-pathway associations extracted from figures in published literature
Measurement: association by literature curation

Genes (35):
- TGFBR3 (transforming growth factor beta receptor 3)
- BAMBI (BMP and activin membrane bound inhibitor)
- IFNG (interferon gamma)
- SMAD5 (SMAD family member 5)
- INHBA (inhibin subunit beta A)
- TFE3 (transcription factor binding to IGHM enhancer 3)
- FOS (Fos proto-oncogene, AP-1 transcription factor subunit)
- TGFBR1 (transforming growth factor beta receptor 1)
- RUNX3 (RUNX family transcription factor 3)
- SPP1 (secreted phosphoprotein 1)
- JAK1 (Janus kinase 1)
- NOG (noggin)
- EGF (epidermal growth factor)
- TGFBR2 (transforming growth factor beta receptor 2)
- THBS1 (thrombospondin 1)
- MAPK9 (mitogen-activated protein kinase 9)
- SKI (SKI proto-oncogene)
- RUNX2 (RUNX family transcription factor 2)
- LTBP1 (latent transforming growth factor beta binding protein 1)
- TNF (tumor necrosis factor)
- FST (follistatin)
- BMP4 (bone morphogenetic protein 4)
- LIF (LIF interleukin 6 family cytokine)
- SMAD6 (SMAD family member 6)
- CREBBP (CREB binding lysine acetyltransferase)
- ENG (endoglin)
- JUN (Jun proto-oncogene, AP-1 transcription factor subunit)
- SMAD1 (SMAD family member 1)
- STAT1 (signal transducer and activator of transcription 1)
- LEF1 (lymphoid enhancer binding factor 1)
- FKBP1A (FKBP prolyl isomerase 1A)
- MAPK3 (mitogen-activated protein kinase 3)
- STAT3 (signal transducer and activator of transcription 3)
- NFKB1 (nuclear factor kappa B subunit 1)
- WNT1 (Wnt family member 1)
